# MP_ANAL_ATRESIA

Organism: Mus musculus
Source: MSigDB 2026.2.Mm, Mammalian Phenotype Ontology

congenital absence of an anal opening due to the persistence of the epithelial plug (persistence of the anal membrane) or to complete absence of the anal canal

Members (15):
Chtop Gli3 Sall1 Sall4 Pcsk5 Sfn Wnt5a Ripk4 Gt(ROSA)26Sor Efnb2 Crim1 Ift172 Nog 4933434E20Rik Shh

Exact source: MP:0003130
